ZNF625 (zinc finger protein 625)
Homo sapiens, ChEA3 tissue library, prostate

Content: genes co-expressed with the factor in samples of this tissue

Co-expressed genes (300):
PTMAP2, HSP90AB7P, DNAJA1P3, RPL12P4, RP3-406A7.3, SEPTIN7P7, NMD3P1, FAF2P1, GAPDHP51, RP11-296A18.5, RP11-109P14.8, HSPD1P1, PABPC3, CTD-2501O3.2, VTA1P2, RP6-218J18.2, IPO8P1, RP4-775C13.1, HSPD1P5, CKS1BP5, DHX9P1, RP11-430C1.2, RP3-507I15.1, SNX6P1, RP11-369G6.2,
RP11-364L4.1, SOCS5P5, RP1-241P17.4, CTD-3018O17.6, ST13P18, CTD-2179L22.1, PFN1P10, HSP90B2P, THAP12P3, EIF4A1P10, EEF1GP3, EIF2S2P3, RPL7P11, RP11-641A6.5, MTND5P10, CTD-2061E19.1, NPM1P43, AC092569.2, HSP90AB6P, AC104076.2, BP-2189O9.2, RPL5P29, RPL19P14, HINT1P2, HSPA8P14,
IMMTP1, RPSAP31, RPL29P24, ANP32BP3, BTF3P7, NUTF2P7, RP1-146I3.1, RP11-567G24.1, RP11-343B5.1, RP11-168J18.6, PSAT1P2, HSPD1P7, XTBD1P1, EEF1A1P12, EEF1A1P15, RPL4P3, PEBP1P2, AC017079.3, AC108039.1, RP5-837J1.1, RP11-92C4.4, AC004920.2, AB019441.29, EEF1A1P27, RP11-388B24.4,
AC009413.2, EEF1A1P10, EEF1A1P16, CTB-1I21.2, NPM1P52, RP4-570O12.2, RP3-486I3.4, RP6-29D12.3, RPL21P6, AC068137.13, AC099535.4, HNRNPCP10, RP11-215P8.1, RP11-759L5.2, MRPL2P1, RP11-347C18.1, RP11-829H16.2, PGAM1P2, CTA-714B7.4, COX6CP10, CTD-2122P11.1, NPM1P8, SNRPGP8, RP11-313E4.1, RP11-440K22.1,
RPS8P3, RP11-164H5.1, ATP5F1BP1, HSPD1P2, RPS15AP25, VDAC1P2, BZW1P1, AF131215.1, RPSAP11, TARDBPP1, RP1-182O16.1, NPM1P49, RPSAP25, RP11-204K16.1, RPSAP28, TBCAP1, RIOK3P1, RP11-429H5.1, RPLP0P11, RPSAP23, RP11-52I18.1, HNRNPA3P2, CDV3P1, RP11-137N23.1, RP11-467L13.4,
AC104389.32, RPLP0P6, BTF3P9, CTC-398G3.2, RP11-481K9.4, RPS23P7, NPM1P50, PRPF38AP1, RP11-325P15.2, AHCYP8, RAD23BP2, RPS19P1, TCEA1P2, API5P1, RP11-166J22.1, AC006445.6, RP3-406A7.1, ATP5F1AP7, RPLP1P11, RP11-307I14.2, ALDH7A1P3, CBX3P5, GNAI2P1, RP11-305L7.5, TUBB8P6,
NPM1P37, CCT5P1, PAICSP2, SLC25A5P8, PA2G4P2, AC114755.4, ATP5PBP7, COX6CP16, SNRPCP8, TUBAP2, HNRNPA1P43, SDAD1P2, RP11-28P17.3, RPL30P14, NUCLEOLINP2, RP11-490K7.1, CDC27P2, CTD-2538A21.1, RANP4, RPS17P2, CCT5P2, RBMXP1, AC009502.1, TUBB4BP7, HMGA1P6,
RPS4XP6, ATP5MC2P1, RP11-804M7.2, RP13-75G22.1, HNRNPA1P18, RPS15AP9, OLA1P1, CDK5P1, SUCLA2P3, RPL36AP6, AC079305.5, RP11-446E9.1, CTB-85P21.1, CTD-2533K21.1, RP11-365O16.1, RP11-30M20.1, SEPTIN7P8, CAP1P2, RPL4P4, RP11-389O22.4, RPS4XP17, DYNLL1P3, EZH2P1, CTNNA1P1, RPL17P20,
RP11-543B16.2, ACTG1P21, PFN1P11, CHCHD3P1, HNRNPA1P74, RP11-447H19.1, HMGA1P8, DNM1P33, EIF4A1P6, ALDOAP2, CTC-448F2.3, EIF4BP6, RPL7P57, HSPA1L, RP11-543E8.2, COX5BP1, CSNK1A1L, UBBP1, CTD-2620I22.2, AC010132.11, MTHFD2P5, CYCSP48, CCT4P1, SNRPCP15, RP11-136G2.1,
AC010095.6, RP11-538P18.1, RANP3, UBBP3, RANP5, RPL7AP38, HNRNPH1P2, PKMP2, EEF1B2P2, PGK1P2, RPL7P5, RP5-1158E12.2, SLC25A5P5, ABCF2P1, RPL34P33, EIF5P1, SHC1P1, PA2G4P1, CKAP2P1, AK4P6, RP4-724P12.1, CYCSP27, RP11-795H16.2, SDC4P, CCNQP1,
THUMPD3P1, ARL2BPP2, RP11-344L21.1, HNRNPA3P16, RP11-39C10.1, CLIC1P1, PNKDP1, TCP1P1, VEZF1P1, CNOT7P1, RP1-3E10.2, RP11-18B16.1, RPS7P6, ACTR3P3, RANP6, HNRNPA1P13, RP11-356M20.1, CFL1P4, RP11-214N15.5, DPH3P1, VPS35P1, VDAC1P11, RP11-177C12.4, CTC-308K20.4, TUBB8P8,
PPIL1P1, HNRNPH1P3, RPS4XP21, AC007238.1, RPS3AP22, AC009263.2, PABPC1P10, RP5-836E8.1, ZNF90P2, RP11-815J4.5, HSPD1P8, RP11-42O15.2, EEF1A1P38, ANP32BP1, BLOC1S2P1, AC006026.9, ARL6IP1P1, RP11-574M7.2, MTCO1P24, DPP3P1, RP11-417L14.1, AC079753.5, AC000077.2, RPL17P51, CTD-2544L4.1
